# PMC4443289-molce-38-5-466-supplementary.pdf-1107-ZFHX4 ZFHX4

Organism: Homo sapiens
Source: Enrichr library Rummagene transcription factors
Set type: gene sets mined from supplementary tables of open-access papers
Resource: https://rummagene.com/

Genes (10):
- HEY1 (hes related family bHLH transcription factor with YRPW motif 1)
- IL7 (interleukin 7)
- MRPL33 (mitochondrial ribosomal protein L33)
- MRPS28 (mitochondrial ribosomal protein S28)
- PEX2 (peroxisomal biogenesis factor 2)
- PKIA (cAMP-dependent protein kinase inhibitor alpha)
- STMN2 (stathmin 2)
- TPD52 (tumor protein D52)
- ZBTB10 (zinc finger and BTB domain containing 10)
- ZNF704 (zinc finger protein 704)

Study: PMC4443289
